# L-rhamnonate dehydratase activity

Organism: Escherichia coli K-12
Source: Gene Ontology annotations
Aspect: molecular function
Evidence codes: IDA direct assay; IEA electronic annotation

Catalysis of the reaction: L-rhamnonate = 2-dehydro-3-deoxy-L-rhamnonate + H2O.

Genes annotated directly (1):
- rhmD (L-rhamnonate dehydratase): enables, IDA PMID:18754693; IEA

Identifier: GO:0050032
Parent terms: is a hydro-lyase activity
